Etoxazole
Homo sapiens, DSigDB

Evidence: PubChem bioassay activity

Targets (5):
- PPARD (peroxisome proliferator activated receptor delta): Potency 29.7445 uM
- AHR (aryl hydrocarbon receptor): AhR Potency (uM) 2.94834 uM
- NFE2L2 (NFE2 like bZIP transcription factor 2): Potency 5.8827 uM; Ratio Potency (uM) 10.4611 uM; Potency 12.1972 uM
- AR (androgen receptor): AR Potency (uM) 46.728 uM
- CYP19A1 (cytochrome P450 family 19 subfamily A member 1): Potency 41.6464 uM
